GOBP_RENAL_SYSTEM_PROCESS_INVOLVED_IN_REGULATION_OF_SYSTEMIC_ARTERIAL_BLOOD_PRESSURE
Homo sapiens, MSigDB 2026.2.Hs, GO biological process

renal system process involved in regulation of systemic arterial blood pressure

Exact source: GO:0003071

Members (9):
- AGT (angiotensinogen)
- AGTR1 (angiotensin II receptor type 1)
- EDNRB (endothelin receptor type B)
- F2R (coagulation factor II thrombin receptor)
- F2RL1 (F2R like trypsin receptor 1)
- OR51E2 (olfactory receptor family 51 subfamily E member 2)
- PCSK5 (proprotein convertase subtilisin/kexin type 5)
- PDE1C (phosphodiesterase 1C)
- PIEZO2 (piezo type mechanosensitive ion channel component 2)
